Organism: Gallus gallus
Source: Gene Ontology annotations
Aspect: biological process
Further genes annotated only to more specific terms: 902
Evidence codes: IBA biological aspect of ancestor; IEA electronic annotation

Genes annotated directly (1):
- YY2 (YY2 transcription factor): involved in, IBA; IEA

Genes annotated directly: involved in, IBA (8):
- A0A8V1A7R6
- AXIN1 (axin 1)
- AXIN2 (axin 2)
- IRX1 (iroquois homeobox 1)
- IRX2 (iroquois homeobox 2)
- IRX4 (iroquois homeobox 4)
- IRX6 (iroquois homeobox 6)
- MKX (mohawk homeobox)

Genes annotated directly: involved in, IEA (14):
DLL1, PROX2, JAG1, SHH, SMC4, MET, FARP2, OTUD5, MAPK3, MEGF10, INHBA, FRK, TREM2, LAMA5

GO term: cell development
The cellular developmental process in which a specific cell progresses from an immature to a mature state. Cell development start once cell commitment has taken place.
Identifier: GO:0048468
Parent terms: is a anatomical structure development; is a cellular developmental process; part of cell differentiation
Child terms with annotated genes: chondrocyte development (10); epithelial cell development (60); osteoblast development (4); germ cell development (117); programmed cell death involved in cell development (1); mesenchymal cell development (3); glial cell development (40); hemopoiesis (232); eosinophil differentiation (1); cell maturation (43); developmental cell growth (44); myoblast development (2); neuron development (389); stem cell development (30); muscle cell development (92); cardiac cell development (32); establishment of blood-brain barrier (1); pigment cell development (2); renal interstitial fibroblast development (2); mesangial cell development (3); bone cell development (2); establishment of blood-retinal barrier (1)
